# ZNF467 (zinc finger protein 467)

Organism: Homo sapiens
Source: ChEA3 tissue library, brain
Content: genes co-expressed with the factor in samples of this tissue

Co-expressed genes (300):
GYPC, RPS4X, RPS4XP22, RPL37, KRT10, RPLP2, RPS10, RPL35A, RPS17, IFITM3, RPL14, IFITM2, RPL18, RPS15, SLC25A6, RPS14, RPS16, FAU, TPT1, RPL11, RPS7, RPL30, AC018738.2, ATP5F1E, BRI3,
RPL32, C1orf122, RPL13, RPL12, RPS8, PCBP2, RPL28, RPL7A, RPS2, RPS28P7, RPL35, RP11-314A20.1, RNASEK-C17orf49, NACA, RPL36A-HNRNPH2, SERF2, RPL13A, RPL24, RPL31, NR2F2, RP11-36C20.1, RPL27, RPS21, UBA52, RPS26,
RP11-452G18.2, RPL10A, RPS9, RPL7AP8, RPLP1, RPL38, AC016739.2, RPL36, NOP53, RPS29, RPL3P4, RPS28, RP11-621K7.1, AC006386.1, AC012005.1, RPL22, RPS20, SMOC2, NPC2, RPL23, RP11-290O12.1, RP11-214N15.5, HINT1, RPL27A, RPS6,
ZNF90, RPL17, ZFP36L1, RPL6, SLC25A3, OR7E4P, LRRC75A, DENND1C, RPS8P10, RPL17-C18orf32, EIF3F, RPL13AP3, EIF1, LSM4, FAM110A, RPSA, ERP29, SEC61B, RP11-983G14.3, RPS13, CTC-360G5.8, AC090498.1, NACA4P, RPS18, CORO1B,
CTB-63M22.1, RPS25, RP5-1170D6.1, RPL19, ALKBH7, RP11-574K11.31, RPL23A, BTF3, YIPF2, PPDPF, RPL37A, RRM2P4, GCC1, RPS23, TTYH1, GATC, ATP5F1EP2, OR7E115P, RPL12P38, RACK1, RNASEH2C, KDELR1, RPL26, CTD-2248H3.1, ECI1,
PCBP1, RP11-864N7.2, MYL6B, RPS12P5, UBE2I, RPS7P4, METRN, UQCRH, RP11-810H18.1, CFL1, FZD1, NDUFAF8, PPP4C, XXBAC-BCX105D18.9, TKT, PPT2-EGFL8, ANP32B, AC010970.2, AC092566.1, RP11-557J10.3, AC139712.1, NAP1L1P1, DIO3, AC010677.5, TIMM9,
RP11-182J1.11, OR13Z2P, SCAND1, AGBL5, OR5H7P, ENPP7P13, RP11-616M22.10, AC010492.4, PTMAP6, RP11-447E20.1, MRPS36P2, CTA-85E5.7, RP11-349G13.2, AC005008.3, TRBV24OR9-2, RNASE12, RP11-782K4.1, RP11-11A9.1, RP11-790I12.6, AC026185.1, RP11-762N20.1, MTCO2P3, TRAV38-1, LARP1BP3, AC013403.13,
RP1-21P18.1, RP11-314A15.3, DNM1P49, RP11-639F1.1, FAM8A5P, LCN1P2, RP11-618I10.3, BEX3, COMMD6, AC114755.2, CTD-2331H12.9, RP13-77O11.8, SSX15P, RP11-723C11.2, OR8J2, AC151960.1, RP1-232L22__A.1, RP11-552J9.14, RP11-32D4.1, OR2A41P, RP11-45D17.1, UGT2A3P7, RP11-359P14.3, UBE2Q2P8, RP11-815I9.3,
CXCL1P1, RP11-539E17.3, RP5-1014O16.9, AC009237.13, GS1-388B5.6, SNRPGP7, IGKV6D-41, AC053503.2, GS1-345D13.1, RP11-324E6.4, RPL29P29, RP11-31A23.1, KRTAP12-4, RP5-1014O16.1, RP13-77O11.11, RP11-363E6.1, RP11-485B17.3, ZNF736P4Y, ELOCP15, ELOCP8, PIEZO1P1, AZU1P1, AC015818.6, IGKV6D-21, IGHJ2P,
RP11-989E6.1, CH17-212P11.6, USP9YP15, AC068831.12, TRBV22OR9-2, IGKV2-18, RFPL4AP7, RPL7AP13, SYF2P1, KRTAP10-8, RP11-357E16.1, RP11-393B14.2, RP11-467L19.6, AC010518.3, MTND5P34, RP11-552E4.4, RP11-413N13.1, IGKV2-36, AC005042.1, AC006499.9, AC008622.1, AC010518.2, AC011380.1, AC012363.1, AC016734.1,
AC022210.1, AC026449.1, AC055866.1, AC063956.1, AC063956.2, AC069499.1, AC073130.2, AC098784.1, AC104581.1, AC105009.1, AL135842.1, AL138751.1, AL158839.1, AL162426.1, AL356135.1, AP001888.1, CH17-184J24.5, CR759815.1, CR847794.1, CT476828.15, CT476828.7, CT476828.8, GU182339.12, GU182339.6, GU182343.5,
GU182347.12, GU182352.6, GU182354.3, GU182354.5, GU182358.3, IGHD1-1, IGHD1-14, IGHD1-20, IGHD1-26, IGHD1-7, IGHD1OR15-1A, IGHD1OR15-1B, IGHD2-15, IGHD2-2, IGHD2-21, IGHD2-8, IGHD3-16, IGHD3-22, IGHD3-3, IGHD3-9, IGHD4-11, IGHD4-17, IGHD4-23, IGHD4-4, IGHD4OR15-4A
